Set: perinuclear region of cytoplasm (GO:0048471)
Species: Caenorhabditis elegans
Database: WormEnrichr library GO Cellular Component 2018
Set type: genes annotated to a Gene Ontology cellular component

Genes (71):
- amph-1 (Amphiphysin)
- anc-1 (Calponin-homology (CH) domain-containing protein;KASH domain-containing protein;Nuclear anchorage protein 1)
- cav-1 (Caveolin;Caveolin-1)
- cccp-1 (CARD domain-containing protein)
- cdc-42 (Cell division control protein 42 homolog)
- cdc-48.1 (Transitional endoplasmic reticulum ATPase homolog 1)
- ced-3 (Cell death protein 3 subunit p17)
- ced-4 (Cell death protein 4)
- ced-9 (Apoptosis regulator ced-9)
- cid-1 (4Fe-4S ferredoxin-type domain-containing protein)
- cni-1 (Protein cornichon homolog 1)
- cnx-1 (Calnexin)
- cua-1 (P-type Cu(+) transporter)
- cup-2 (Derlin-1)
- cytb-5.1 (Cytochrome b5)
- daf-9 (3-ketosteroid oxygenase;Cytochrome P450)
- dgk-1 (Diacylglycerol kinase)
- dpy-19 (C-mannosyltransferase dpy-19)
- dyrb-1 (Dynein light chain roadblock)
- egrh-1 (Early growth response factor homolog 1)
- fbf-1 (Fem-3 mRNA-binding factor 1)
- glr-1 (Glutamate receptor 1)
- gly-12 (Alpha-1,3-mannosyl-glycoprotein 2-beta-N-acetylglucosaminyltransferase)
- gly-13 (Putative alpha-1,3-mannosyl-glycoprotein 2-beta-N-acetylglucosaminyltransferase)
- gly-14 (Alpha-1,3-mannosyl-glycoprotein 2-beta-N-acetylglucosaminyltransferase)
- haf-6 (ABC transporter ATP-binding protein;Mitochondrial potassium channel ATP-binding subunit)
- henn-1 (Small RNA 2'-O-methyltransferase)
- hop-1 (Presenilin hop-1)
- hsp-90 (Heat shock protein 90)
- lbp-5 (Fatty acid-binding protein homolog 5)
- lis-1 (Lissencephaly-1 homolog)
- mut-14 (RNA helicase)
- mut-15 (MUTator)
- mut-16 (MUTator)
- mut-7 (Exonuclease mut-7)
- ntp-1 (Nucleoside-triphosphatase ntp-1)
- obr-1 (Oxysterol-binding protein)
- ogt-1 (UDP-N-acetylglucosamine--peptide N-acetylglucosaminyltransferase;protein O-GlcNAc transferase)
- ooc-5 (Torsin-like protein)
- osm-3 (Osmotic avoidance abnormal protein 3)
- osm-9 (Ion transport domain-containing protein)
- pdhk-2 (putative)
- pkd-2 (Polycystin-2)
- rde-12 (DEAD-box ATP-dependent RNA helicase rde-12)
- rde-2 (CABIT domain-containing protein;SH2 domain-containing protein)
- rde-3 (PAP-associated domain-containing protein)
- rde-8 (RNase NYN domain-containing protein)
- rhy-1 (Regulator of hypoxia-inducible factor 1)
- rrf-1 (RNA-directed RNA polymerase)
- rsd-2 (AF-9 ANC1 homology domain-containing protein;RSD-2 domain-containing protein)
- rund-1 (RUN domain-containing protein)
- sel-12 (Presenilin sel-12)
- sel-2 (Putative neurobeachin homolog)
- sft-4 (Surfeit locus protein 4 homolog)
- sir-2.1 (NAD-dependent protein deacetylase sir-2.1)
- smg-4 (UPF3 domain-containing protein)
- spas-1 (Spastin homolog)
- srf-3 (UDP-galactose/UDP-N-acetylglucosamine transporter srf-3)
- sut-2 (Zinc finger CCCH domain-containing protein 14)
- syx-4 (Putative syntaxin-4)
- tra-2 (Sex-determining transformer protein 2)
- tsp-17 (Tetraspanin-17)
- ubxn-1 (UBX domain-containing protein 1)
- ubxn-2 (SEP domain-containing protein;UBX domain-containing protein;UBX domain-containing protein 2)
- ubxn-3 (UBX domain-containing protein 3)
- unc-108 (Ras-related protein Rab-2)
- unc-69 (Short coiled-coil protein;Short coiled-coil protein homolog)
- unc-76 (MitMem_reg domain-containing protein;UNC-76)
- vps-52 (Vacuolar protein sorting-associated protein 52 homolog)
- vps-53 (Vacuolar protein sorting-associated protein 53 homolog)
- wee-1.3 (Membrane-associated tyrosine- and threonine-specific cdc2-inhibitory kinase wee-1.3)
